# miR-137

Organism: Homo sapiens
Source: TargetScan Human 7.2
Method: predicted from conserved seed matches in 3' UTRs; 8mer sites are usually the strongest, then 7mer-m8 and 7mer-A1

Predicted targets whose best site is 7mer-a1 (420):
AACS, ABCG4, ABHD13, ABTB1, AC068987.1, ACTN2, ACVR1C, ADAM23, ADAMTS5, ADCY2, ADGRB3, ADRB1, AGGF1, AGO3, AHNAK2, AIFM2, ALPK3, ALX4, ANGPTL2, ANKRD28, ANO4, ANO8, AQP2, ARMC1, ASXL2,
ATG14, ATP11A, ATXN1L, ATXN7, AZIN1, B3GALT2, BACH1, BCAP31, BCL11B, BCL2L11, BCOR, BCORL1, BLZF1, BMP2K, BMP7, BNIP3L, BTBD1, C2CD4C, CACNA1C, CACNA1H, CADM2, CADPS2, CALM3, CALN1, CAMK2A,
CAMKK2, CCDC167, CCT6A, CD69, CDC42, CDC42BPA, CDC42EP2, CDCA7L, CDK8, CEND1, CERK, CFL2, CHD1, CHGA, CHIC1, CHST1, CLASP2, CLDN11, CLEC16A, CLGN, CNN2, CNST, COL5A1, COPS2, CPEB3,
CRKL, CSDC2, CSMD1, CSMD3, CTTNBP2, CYSRT1, DAAM1, DAG1, DBN1, DCBLD2, DCHS2, DCLK2, DDI2, DENND4B, DENND5B, DESI1, DIRAS1, DMXL1, DNAJB12, DNMT3A, DOK6, DPP8, DSCAML1, DSP, DSTYK,
DTX2, DUS2, DUSP1, DUSP10, DUSP5, EBAG9, EFEMP2, EFNA2, EFNB2, EIF4G2, ELFN2, ELOVL6, EMCN, EML3, EN2, ENHO, ENSG00000258465, ENTPD7, EPC2, EPHA8, EPS8, ETFB, EVX2, EZH2, FAM135B,
FAM184B, FAM20C, FAM81A, FBN2, FBXL17, FBXO32, FBXO33, FBXO41, FBXW7, FGB, FHL3, FKBP1A, FKBP1C, FLI1, FNIP1, FNIP2, FOXN3, FOXP1, FOXP4, FRMPD3, FRS2, FSTL1, FUT9, GABBR2, GAN,
GBP2, GIPC1, GLCE, GNA13, GOLGA3, GPATCH8, GPR158, GPR180, GPRC5A, GRAMD2B, GRAMD4, GRIA1, GRID2, GRIK3, GRM2, GRM7, H3-3B, H3-5, HACL2, HCN2, HCRT, HDX, HECW2, HEG1, HERC3,
HIP1R, HIPK2, HMBOX1, HNRNPU, HOMER1, HOXC4, HOXC8, HOXD10, HOXD11, HOXD12, HSPE1-MOB4, HYPK, IBTK, IDH1, IMPA2, INAFM1, ING2, INSL5, INSYN2B, IRS2, ITGA5, ITPRID2, JAG1, JPH2, KAT2B,
KAT5, KCNC2, KCND2, KCNH1, KCNJ3, KISS1, KLF11, KLF2, KLF4, KLHL15, KLHL3, KRT1, LATS2, LBH, LCOR, LDLRAD4, LHFPL2, LONRF3, LRATD1, LRCH1, LRRC20, LRRC4, MAF, MAFK, MAN2A1,
MAP2K4, MAP4K2, MARCHF9, MARK1, MARK3, MBOAT2, MIA3, MKRN2, MOB4, MPC1, MTDH, MYBPC3, MYO1B, MYO1F, MYT1L, NBEAL2, NCOA1, NECAP1, NECTIN1, NFYB, NHERF2, NIPAL1, NKPD1, NOTCH1, NPC1,
NR1H4, NSF, NUDCD3, NUTF2, OSER1, PAIP1, PANX2, PARP8, PAX5, PAXBP1, PCMTD1, PDCD6IP, PDE10A, PDHB, PDS5A, PDZD2, PEX3, PHF3, PHLDB2, PIK3CA, PIK3R3, PIP4K2C, PKDCC, PLA2G15, PLEKHB2,
PLEKHG3, PLEKHO2, PLK2, PLPPR4, PMEPA1, POLR2C, PPP1R16B, PPP1R37, PPP1R7, PPP1R9A, PPP2R5C, PPP6C, PRDM16, PRKAR2B, PRPF38B, PTGES2, PTP4A3, PTPRD, PWWP2A, RAB11A, RANBP9, RASSF8, RBM27, RCN3, REPS2,
REXO1, RFTN1, RFX7, RIC1, RIMKLB, RMND5A, RNF10, RNF141, RNF180, RNF39, RPL15, RPL37, RYR3, SAR1B, SBK1, SCN8A, SDR39U1, SELENOT, SESTD1, SETD1B, SFMBT2, SFXN1, SFXN5, SGTB, SHC3,
SIPA1L3, SIRT6, SLAMF9, SLC12A5, SLC16A10, SLC25A51, SLC45A3, SLC67A1, SLC6A1, SLC9A7, SLX4, SMARCA5, SMURF1, SNAP91, SNN, SORL1, SP1, SPHK2, SPMIP4, SPOCK2, SPTBN4, SRPRA, SSBP3, ST13, ST6GAL2,
STK11, STRN, STX17, STYX, SUB1, SUGP2, SYN3, SYNJ1, TBC1D12, TBC1D19, TBL1XR1, TBX15, TBX3, TEAD1, TECPR2, TEF, TESK2, TEX2, TEX44, THBS4, THNSL1, TMC7, TMEM125, TMEM184A, TMEM252,
TMEM50B, TNRC6B, TOP1, TOR1B, TOX3, TPBGL, TPCN1, TRAM2, TRIP12, TRPC3, TRPC4, TRPM3, TSPAN33, TSSK6, TTC28, TTC9, TULP4, TUT1, TWIST1, UBE2F, UBE2W, UBE2Z, UBTD2, UBXN4, UPF2,
USF2, USP28, USP38, USP45, VWA5B2, WWC1, WWP2, XKR7, XRRA1, ZBTB18, ZBTB20, ZDHHC21, ZDHHC3, ZNF385B, ZNF385D, ZNF451, ZNF496, ZNF654, ZNF804A, ZNF804B

Predicted targets whose best site is 7mer-m8 (360):
SERBP1, SRGAP3, PDE7A, PURB, TRPS1, MTUS1, JMY, GSK3B, CDK19, RANBP2, ADCY9, GINS2, ANKRD12, MTMR4, DCUN1D3, JADE2, ERBIN, WIF1, KCNA2, KLHL17, KCND1, ZBTB37, PPP5C, GTPBP10, CDH12,
GAD2, LRP12, LINGO2, UBE2H, PPP1R14B, SSR1, NEFH, MTUS2, LINC02453, FRRS1L, TBX18, MEF2A, PITPNM2, SOX11, CDH6, GPAT3, SUZ12, ITGA8, BRWD3, DVL2, TRIM67, MSI2, TAF12, ZNF280C, ZDHHC5,
TADA2B, UBLCP1, ZDHHC1, OSBPL8, ZFPM2, ZBTB34, SYT1, RCC1, UCHL3, USP36, PBX3, STT3B, ARK2C, PHF20, CELF2, CDK6, STK38L, RNF38, ATOH8, LRRN3, SYNDIG1, PLXNA2, PDE1B, CNTN3, GREM2,
MYO1C, ATP1B1, PDE4D, CASTOR2, BACH2, SATB2, TBR1, NDST1, OSTM1, NRG3, CNIH4, NBEA, DEXI, ICMT, TRMT6, AMER2, RBMS3, CNOT6L, STRIP2, PPARGC1B, BAIAP2L1, EIF2S3, SLC6A15, RNF150, ATP2A2,
PIP4P2, BAG4, NLGN4X, AMMECR1, PTRH2, PLXNB2, PHACTR4, SEPHS1, KDM1A, MLXIP, RCAN2, OTUD4, TM4SF1, NFIB, SBNO1, SLAIN1, STC1, ZC3H6, SLC12A6, NCLN, OPCML, NKAIN1, C21orf91, LUC7L2, KMT2A,
CSNK2A1, NR3C1, CDH11, MEIS1, NAA20, CTDSPL, TNC, NEGR1, SHISAL1, RIMS3, CPNE8, LEMD2, VMA21, FRY, ERBB4, FMNL2, CUL3, ZNF385A, ADO, MIER3, SHANK2, BAZ2A, SIK2, ERP29, WWC2,
TTC6, JDP2, GREB1, FAHD2A, ELMOD2, IGLON5, RAB11B, RELL2, CABLES2, STRBP, NACC2, ZC3H11A, MAPK1IP1L, TRMT9B, SOCS6, DAB2IP, CACNA1G, STAC2, BICRAL, CACNB2, MEGF9, SCN2A, ERG, LUZP1, PAK3,
CCNY, NETO1, TET3, EML6, UBE3C, LAPTM4B, SLC24A3, EGR2, EXO1, PHLPP2, NAGPA, IL1RAPL1, HK3, ESRRG, PPP6R3, DIRAS2, CUL4A, MECP2, YTHDF3, GPR88, DNAL1, LRP6, TRIM3, B3GALNT2, DDX3X,
FNBP1L, SLC6A17, SULF1, HMGCLL1, ZSWIM4, EPHA4, TGFA, CCZ1B, ASH1L, DYRK1A, TSC22D2, MINAR1, PAFAH1B2, RBM12, FMC1-LUC7L2, BDP1, METTL9, ZNF217, NPAS3, COL24A1, TMEM87B, PAPLN, MED14, KLF7, PTPN4,
CPLX1, MGRN1, OTUD7A, RAD54L2, BSN, SHISA9, CTBP1, ANXA7, SPATS2, DUSP8, MGAT5B, ACSL6, JCAD, PAQR3, KCNC1, SPRY3, ACVR1, PDE3A, BLOC1S5, SFPQ, ZBTB4, YTHDC1, MEGF11, MED1, FAM47E-STBD1,
FAM76B, RAB8A, SCN1A, ATXN1, KANK4, RAC1, TMTC4, PROX1, YIPF6, SETD7, PPP4R3A, WNT7A, BHLHE22, EPHA5, AMD1, CPSF6, GABRA1, OXR1, MTF1, CLDN22, PLXNA3, BNIP2, SMC1A, DENND11, BRD1,
TMEM132B, MTSS1, NOVA2, NOVA1, RAP2C, FAM167A, POLR2H, CSTF2T, DENND1A, ETV5, FOXK1, RPGRIP1L, VPS39, AP1G1, TAFA5, PIAS4, GDF6, TENT4A, MAPK8, HIVEP3, SCN1B, AGO4, NRP1, TRMT2B, MAP3K1,
DHX40, ANKRD13A, GPR137C, CADPS, ITGA9, ARB2A, DESI2, CCZ1, NFIA, CCAR1, SPTLC2, KDM2A, RASGRF1, ALG14, UGP2, KIF3B, PTBP1, BCL2L13, CAPN2, ZMYND11, PPTC7, RBM24, WNT2B, CILK1, PLD5,
RYR2, LIFR, CHRM3, ZBTB38, MOSMO, THRB, RALBP1, DNAJB1, TRIM24, DCP1A, GSPT1, SP9, CHM, POU6F2, GRIN2A, OGFRL1, AKAP10, EIF1, FBXL7, DNAJB5, NAA25, BEND3, EMSY, MSANTD2, METTL22,
STX1B, CACNA1D, PPIC, AHR, SLC44A1, GRM5, SLC6A6, PKN2, CDH20, ARK2N

Predicted targets whose best site is 8mer (534):
ABCC9 ABHD17A ABHD18 ABHD2 ABHD5 ABHD6 AC005726.1 AC106873.1 ACAP2 AFM AGO1 AGPAT3 AHCYL1 AHCYL2 AIDA AJUBA AKAP2 AKT2 AL138847.1 ALDH1A2 ALDH8A1 ANGPTL3 ANKRD33B ANKRD44 ANKRD52
AP3S1 APLN APPL2 ARF6 ARHGAP31 ARHGAP42 ARHGAP44 ARHGAP5 ARHGEF18 ARID4B ARSK ASPH ASPNAT ATG7 ATP10A ATP11B ATP2B2 ATPAF1 B4GALT5 BAZ1A BBX BEND6 BRI3BP BTAF1 C11orf87
C1GALT1 C2CD2 C2orf68 C6orf47 C8A CA7 CACFD1 CACNA1I CALCOCO1 CAMK2N1 CAMK4 CBARP CBFA2T2 CCDC85C CCNG2 CCNI CCNJ CD2AP CD83 CDC37L1 CEACAM19 CEP128 CEP63 CEP85L CHD7
CHD9 CHIC2 CHORDC1 CHRM2 CHST10 CHST9 CISD1 CLPB CNEP1R1 COL19A1 CPD CREB5 CSE1L CSNK1A1 CSNK1G3 CTDSP2 CTNNA3 CTSF CTTNBP2NL CXADR CXCL12 CXXC4 CYB5R4 CYYR1 DCDC2
DCUN1D1 DFFB DGKG DIP2C DIPK2A DMRT2 DMRT3 DNLZ DR1 DRC12 DUSP16 DUSP4 E2F6 E2F7 EDIL3 EFCAB14 EFHC2 EFNA4-EFNA3 EFR3A EGFR EHBP1L1 EHD1 EIF3J EIF4E3 ELAVL3
ELOVL1 ELOVL2 EPHA7 ESRRA FAM117B FAM168A FAM221B FAM222B FAM3C FAM78A FANCM FAT3 FBXL4 FGD4 FGF11 FGF9 FGL2 FHIP2B FITM2 FKBP4 FNDC5 FRMD6 FSTL4 FURIN FXYD6
FZD8 GALNT1 GAREM1 GARIN6 GCA GDAP2 GFPT1 GIGYF1 GJC1 GK5 GLIS2 GLRA3 GNAT1 GORASP2 GPAM GPCPD1 GPD2 GPR137B GPR22 GPR26 GPRIN3 GPX7 GRIP1 GRK6 GTF2A1
GUCY1A2 GULP1 GXYLT1 HAPLN2 HCFC2 HERPUD2 HEY2 HIC1 HLA-DQA1 HLA-DQA2 HLF HLTF HMGN3 HNRNPA3 HNRNPDL HTR2C HTT HYCC2 IDE IFT20 IFT56 IGFBP5 IKZF1 IKZF4 INPP5A
INTS2 ISM2 JADE1 JAKMIP2 KCNA1 KCNAB3 KCNB1 KCNC3 KCNMB2 KCTD12 KDELR3 KDM4A KDM5B KDM7A KHDC4 KIAA1671 KIAA1958 KIT KLF12 KLF15 KLHL10 KLHL28 KPNB1 L3MBTL4 LBX1
LCP2 LEMD3 LEPROT LGI3 LIMCH1 LIN54 LMBR1L LMTK2 LRRC10B LURAP1L LUZP2 LVRN LZTS3 MAML1 MAP3K20 MAPK10 MAPKAPK2 MARCHF7 MARCHF8 MAX MBD2 MBD5 MBD6 MBNL2 MBOAT1
MBTPS2 MCTS1 MED27 MGLL MID2 MIMS2 MITF MLC1 MPP1 MRGBP MSI1 MSRB3 MXD1 MYO1D NAA15 NAB2 NABP1 NAT10 NATD1 NCK1 NCKAP5 NCOA2 NCOA3 NECAB3 NEUROD1
NEUROD2 NEUROD4 NF1 NFASC NFATC1 NFATC2 NFIX NIPA1 NIPBL NKAPD1 NREP NRG1 NRG2 NRXN1 NRXN3 NSG1 NSUN4 NT5DC2 NTAQ1 NTPCR NUCKS1 NXT2 OPRPN OSBP2 OSBPL3
OSGEP OTUD7B OXSR1 PABPC4L PALM2AKAP2 PALS2 PCGF5 PDCD6 PDCL PDCL3 PDE4A PDGFRA PDLIM3 PGP PHIP PHTF2 PIAS2 PIP5KL1 PITPNA PLCB1 PLEKHA5 PLEKHA7 PLXDC2 PPARGC1A PPM1E
PPP1CB PPP4R2 PPP6R2 PRADC1 PRDM1 PRKAA1 PRKAB1 PRKAB2 PRKD3 PRR16 PRRT4 PSMD12 PTCHD4 PTGFRN PTN PTPN2 PTPN5 PURA PXN PYGO1 QKI QSER1 QTMAN RAB35 RAB9A
RANBP1 RAPGEF5 RAPH1 RASAL2 RASIP1 RAVER2 RBM41 RBPJ RCOR2 RETREG3 RFX6 RGS7BP RHOBTB1 RIC8B RICTOR RIMKLA RIMS4 RNASE6 RNF138 RNF152 RNF157 RNF4 RORA RORB RPAP2
RPL28 RPS13 RRAGD RREB1 RRM2B RSBN1 RSKR RWDD1 RWDD4 SAMD8 SASH3 SBSPON SCRT1 SCRT2 SEMA4D SEPTIN3 SERP1 SERPINA3 SERPINI1 SEZ6L2 SGCG SGO1 SGPL1 SH3BP5 SH3PXD2B
SH3TC1 SHOX SHROOM2 SIK1 SIPA1L2 SKI SKIL SLC12A2 SLC17A6 SLC1A5 SLC22A23 SLC24A2 SLC25A5 SLC30A4 SLC30A5 SLC35A1 SLC35A4 SLC35E2A SLC35E2B SLC36A4 SLC39A13 SLC43A2 SLC46A3 SLC4A7 SLC5A7
SLC6A8 SLC6A9 SLC8A1 SLMAP SMC6 SMURF2 SNRK SNX25 SNX27 SOX6 SP4 SPATA13 SPATA16 SPTLC1 SPTY2D1 SRC SRPK2 SRSF6 SS18 SSBP2 SSX2IP ST18 ST3GAL3 STAC STC2
STK3 STK35 STK38 STK40 STXBP5L SV2A SWT1 SYNCRIP SYT7 SZRD1 TAF7L TARDBP TBC1D1 TCF12 TCF3 TCF4 TCHP TCTN3 TDRD7 TFAP2A TFAP2C TJP1 TLCD4 TMED5 TMEM170B
TMEM218 TMEM229B TMEM33 TMF1 TMSB15B TMX1 TNFAIP1 TNIK TNXB TRAF3 TRIM23 TRIM33 TSLIG3A TSN TSNAX UBE2G1 UBE2G2 UBE2K UBN2 UGCG ULK2 UNC79 UNC93B1 USP30 USP46
VARS1 VASH2 VAX1 VGLL2 VKORC1 VPS13A VPS37A WBP1L XKR4 XPO4 XRN1 YBX1 YBX3 ZBTB21 ZBTB47 ZBTB7A ZBTB7B ZC3H12C ZC3H3 ZCCHC2 ZEB2 ZFP36L2 ZFYVE16 ZMAT4 ZMYM2
ZNF148 ZNF326 ZNF449 ZNF516 ZNF710 ZNF76 ZNF770 ZNHIT6 ZZEF1
